Organism: Homo sapiens
Source: ChEA3 tissue library, urinary
Content: genes co-expressed with the factor in samples of this tissue

Co-expressed genes (300):
NKX3-2, DLX4, MYBL2, UBE2S, GBX1, NKX2-8, GEMIN4, NCAPH, RNF40, CHAF1A, PRC1, PRDM13, NCAPD2, LBX1, TUBG1, FZD9, SSRP1, CDKN2C, RAD54L, DNAAF5, NKX2-5, EFTUD2, GATA4, RRM1, PLK1,
NCAPD3, NUP188, DCLRE1B, SENP3, SLC10A4, BYSL, VGLL2, TRIP13, NEUROG2, MCM2, RAC3, PRMT5, CDK16, FEN1, FBL, NT5C3B, BARHL2, CDC25A, RFC2, FOXM1, GRK6, CCT7, HROB, ENTREP3, PARP1,
C9orf40, PPP5C, ZWINT, TCOF1, EPOP, KPNB1, KHSRP, DPYSL5, PSMD3, SYNGR4, NOC2L, CCT3, COPS3, CDT1, MPP2, DHFR, SP9, EEF2, EN2, MDC1, USP39, ZNF689, MCM6, UBE2O, ELOVL4,
FARSA, DNMT1, MAZ, REEP2, RANGAP1, SMC1A, LINC02693, ESPL1, DAXX, GTSE1, TIMELESS, UHRF1, CDC45, HIRIP3, CTPS1, PKN3, DIRAS1, RNASEH2A, CENPU, PDXP, INTS14, KIF4A, CDCA5, RPA1, BIRC5,
NAA10, SAE1, GTF3C5, XRCC6, CDC6, LMNB1, RUVBL2, FANCI, TAF5, SNRPB, HMX3, DLX1, PPM1G, MCM7, TIGD3, TP73, TFDP1, WDR5, PRRT4, GATA6, INCENP, ASF1B, SLC35F1, IGF2BP1, PA2G4,
RFC5, TMEM74, SETD1A, SLAIN1, BRSK2, HAND1, PUSL1, TTLL12, SYT3, SPINK2, HPRT1, MRPL37, ZNF768, SUPT16H, DARS2, CKAP2, GLO1, MCM3, SF3A3, MTHFD1, ALYREF, PRCC, EIF5A, WNT10B, CDX2,
DTL, POU4F1, SNRNP200, RBBP7, PITX3, UBE2M, ERAL1, NCDN, KLHDC3, RADX, DHX16, KIF2C, EXO1, NABP2, C1QBP, SRP68, MCM10, NPAS1, CERS1, FOXG1, TOMM40, RP11-251G23.2, MAP6D1, ORC1, LMNB2,
RCC1, DMRTA2, RPA2, CKB, SMOC1, KMT5A, PRPF8, CDCA8, POLE3, ELOVL2, IPO4, PBK, MCMBP, DPF1, HOXD13, DHX30, JPH3, KIFC1, HNRNPAB, CILP2, SNAP47, POLD1, YBX1, RPS2, SNRPA1,
TARS2, THOP1, PPP4C, ABCF1, ISL2, EIF3B, ATAD3A, CDC25C, CDC7, AGBL5, SCML2, MASTL, SF3A1, FSD1, POLA2, TMEM106C, MED24, MRPL12, RDM1, EDC3, NDC1, ILF2, DEAF1, TAF5L, FAF1,
PRPF19, NCAPG, RAX, BUB1, NCAPG2, CKAP5, ABT1, UBR7, PIP5K1A, STIP1, HIRA, SLFN11, CSK, PCNA, BCOR, TOP3A, KPNA2, MCM4, KIF11, BLMH, NOP2, SIGMAR1, EIF4A3, C22orf46P, PSMC3IP,
NUP62, SAC3D1, PELP1, CDC23, TLX3, UBL7, SLIT2, FKBPL, UBQLN4, POMGNT2, NUP205, ELK1, ARHGDIG, ACLY, KATNB1, POP7, FBXO5, NKRF, RP11-364B14.3, TARS1, ENTR1, WBP11, RAVER1, CENPQ, TCF19,
NOLC1, USP1, PAX3, WRAP73, AHRR, PCMT1, DLX2, TTK, PCGF6, LIN9, ADAM11, MLST8, ICMT, CDK5R1, GMNN, SIX1, RANBP1, TCP1, CIAO1, AURKB, LBR, CCT4, ZNF473, FTLP12, EIF4G1

Transcription factor: LHX2 (LIM homeobox 2)
